# Hypertrophic Cardiomyopathy

Organism: Homo sapiens
Source: DisGeNET, curated associations
Class: Disease or Syndrome

Associated genes (57):
- MYH7 (myosin heavy chain 7): score 0.80; CLINGEN, CTD, GENOMICS_ENGLAND; 15 papers
- TNNT2 (troponin T2, cardiac type): score 0.80; CLINGEN, CTD, GENOMICS_ENGLAND; 12 papers
- ACTC1 (actin alpha cardiac muscle 1): score 0.70; CLINGEN, GENOMICS_ENGLAND; 12 papers
- MYBPC3 (myosin binding protein C3): score 0.70; CTD, GENOMICS_ENGLAND; 4 papers
- TNNI3 (troponin I3, cardiac type): score 0.70; CLINGEN, GENOMICS_ENGLAND; 14 papers
- MYH6 (myosin heavy chain 6): score 0.66; CLINGEN, CTD; 7 papers
- TRIM63 (tripartite motif containing 63): score 0.64; CLINGEN, GENOMICS_ENGLAND; 4 papers
- ACTA1 (actin alpha 1, skeletal muscle): score 0.53; CLINGEN, GENOMICS_ENGLAND; 4 papers
- KCNQ1 (potassium voltage-gated channel subfamily Q member 1): score 0.52; CLINGEN, GENOMICS_ENGLAND; 1 papers
- KLF10 (KLF transcription factor 10): score 0.51; CLINGEN, GENOMICS_ENGLAND; 6 papers
- CASQ2 (calsequestrin 2): score 0.50; CLINGEN, GENOMICS_ENGLAND; 0 papers
- MYL2 (myosin light chain 2): score 0.50; CTD; 1 papers
- RAF1 (Raf-1 proto-oncogene, serine/threonine kinase): score 0.50; CTD; 2 papers
- TNNC1 (troponin C1, slow skeletal and cardiac type): score 0.50; CLINGEN; 12 papers
- TPM1 (tropomyosin 1): score 0.50; CLINGEN; 18 papers
- TTN (titin): score 0.50; CLINGEN; 9 papers
- PRKAG2 (protein kinase AMP-activated non-catalytic subunit gamma 2): score 0.50; CLINGEN; 15 papers
- SCO2 (synthesis of cytochrome C oxidase 2): score 0.49; CTD; 2 papers
- MYL3 (myosin light chain 3): score 0.48; CLINGEN; 19 papers
- VCL (vinculin): score 0.44; CLINGEN; 3 papers
- FHOD3 (formin homology 2 domain containing 3): score 0.44; GENOMICS_ENGLAND; 1 papers
- ATAD3A (ATPase family AAA domain containing 3A): score 0.42; GENOMICS_ENGLAND; 1 papers
- SLC25A4 (solute carrier family 25 member 4): score 0.40; GENOMICS_ENGLAND; 2 papers
- GAA (alpha glucosidase): score 0.40; CTD; 1 papers
- NDUFS1 (NADH:ubiquinone oxidoreductase core subunit S1): score 0.40; CTD; 1 papers
- ALPK3 (alpha kinase 3): score 0.40; CLINGEN; 4 papers
- MYL4 (myosin light chain 4): score 0.34; CTD; 1 papers
- RYR2 (ryanodine receptor 2): score 0.34; CLINGEN; 2 papers
- TCAP (titin-cap): score 0.34; CLINGEN; 4 papers
- MYOZ2 (myozenin 2): score 0.34; CLINGEN; 4 papers
- CACNA1C (calcium voltage-gated channel subunit alpha1 C): score 0.33; GENOMICS_ENGLAND; 1 papers
- ANKRD1 (ankyrin repeat domain 1): score 0.32; CLINGEN; 3 papers
- OBSCN (obscurin, cytoskeletal calmodulin and titin-interacting RhoGEF): score 0.32; CLINGEN; 4 papers
- DSP (desmoplakin): score 0.31; CLINGEN; 0 papers
- FASN (fatty acid synthase): score 0.31; CTD; 1 papers
- HSPD1 (heat shock protein family D (Hsp60) member 1): score 0.31; CTD; 1 papers
- SLC9A1 (solute carrier family 9 member A1): score 0.31; CTD; 1 papers
- TP53 (tumor protein p53): score 0.31; CTD; 1 papers
- MYL7 (myosin light chain 7): score 0.31; CTD; 1 papers
- MYPN (myopalladin): score 0.31; CLINGEN; 2 papers
- CACNB2 (calcium voltage-gated channel auxiliary subunit beta 2): score 0.30; CLINGEN; 0 papers
- HSPB1 (heat shock protein family B (small) member 1): score 0.30; CTD; 1 papers
- IDH2 (isocitrate dehydrogenase (NADP(+)) 2): score 0.30; CTD; 1 papers
- INS (insulin): score 0.30; CTD; 1 papers
- MYC (MYC proto-oncogene, bHLH transcription factor): score 0.30; CTD; 1 papers
- NME1 (NME/NM23 nucleoside diphosphate kinase 1): score 0.30; CTD; 1 papers
- POMC (proopiomelanocortin): score 0.30; CTD; 5 papers
- TBCA (tubulin folding cofactor A): score 0.30; CTD; 1 papers
- TMPO (thymopoietin): score 0.30; CLINGEN; 0 papers
- TNNC2 (troponin C2, fast skeletal type): score 0.30; CLINGEN; 0 papers
- MYOM1 (myomesin 1): score 0.30; CLINGEN; 2 papers
- RASSF1 (Ras association domain family member 1): score 0.30; CTD; 1 papers
- HEY2 (hes related family bHLH transcription factor with YRPW motif 2): score 0.30; CTD; 1 papers
- PDLIM3 (PDZ and LIM domain 3): score 0.30; CLINGEN; 2 papers
- KAT8 (lysine acetyltransferase 8): score 0.30; CTD; 1 papers
- MYLK2 (myosin light chain kinase 2): score 0.30; CLINGEN; 7 papers
- CALR3 (calreticulin 3): score 0.30; CLINGEN; 1 papers

UMLS: C0007194
